# regulation of pattern recognition receptor signaling pathway

Organism: Arabidopsis thaliana
Source: Gene Ontology annotations
Aspect: biological process
Evidence codes: EXP inferred from experiment; IGI genetic interaction; IMP mutant phenotype

Any process that modulates the rate, frequency or extent of a pattern recognition receptor signaling pathway.

Genes annotated directly (7):
- AT1G06135 (uncharacterized protein): involved in, IGI with AT5G25930 PMID:35508659
- APK2A (protein kinase 2A): involved in, EXP PMID:23951354
- RIPK (Protein kinase superfamily protein): involved in, EXP PMID:23951354
- AT3G57730 (Protein kinase superfamily protein): involved in, EXP PMID:28288096
- AT2G01210 (Leucine-rich repeat protein kinase family protein): involved in, EXP PMID:28288096
- AT2G31345 (uncharacterized protein): involved in, IGI with AT5G25930 PMID:35508659
- HBI1 (basic helix-loop-helix (bHLH) DNA-binding superfamily protein): acts upstream of or within, IMP PMID:24550223

Identifier: GO:0062207
Parent terms: is a regulation of signal transduction; is a regulation of innate immune response
Regulates: regulates pattern recognition receptor signaling pathway
